Y-form DNA binding
Xenopus tropicalis, Gene Ontology annotations

Binding to a DNA segment shaped like a Y. This shape occurs when DNA contains a region of paired double-stranded DNA on one end and a region of unpaired DNA strands on the opposite end.

Identifier: GO:0000403
Synonyms: splayed Y-form DNA binding
Parent terms: is a DNA secondary structure binding
Aspect: molecular function
Evidence codes: IBA biological aspect of ancestor

Genes annotated directly (1):
- men1 (menin 1): enables, IBA
